EPHB1 (Homo sapiens): relations recorded in MSigDB transcription factor motif sets

EPHB1 has its expression controlled by AHR; E2F1; E2F4; EGR1; EGR2; EGR3; FOXA2; FOXD3; FOXJ1; FOXO1; FOXO4; GATA1; GTF3A; KAT2B; PAX2; PAX4; PPARA; RB1; SMAD4; SOX5; SP3; SPZ1; SRF; TFDP1; TFDP2.
EPHB1 has its expression controlled by ZIC3.